X-linked recessive hypophosphatemic rickets
Xenopus tropicalis, Alliance of Genome Resources disease annotations

A rickets that has material basis in mutation in the CLCN5 gene on chromosome Xp11.22.

Identifier: DOID:0080353
Parent terms: is a X-linked recessive disease; is a Familial Hypophosphatemic Rickets
Evidence codes: IEA electronic annotation

Associated genes (1):
- clcn5 (chloride channel, voltage-sensitive 5): implicated via orthology, IEA based on CLCN5 (Hsa)
